Phenotype: decreased vegetative cell population growth during phosphate starvation
Species: Schizosaccharomyces pombe
Database: PomBase single-locus phenotype annotations
Description: A cell growth phenotype in which vegetative cell population growth is decreased relative to normal under conditions of phosphate starvation.
Identifier: FYPO:0004968
Synonyms: decreased vegetative cell population growth during phosphate depletion; decreased vegetative cell population growth during phosphate deprivation; decreased vegetative cell population growth during phosphate limitation; decreased vegetative cell population growth in response to phosphate starvation; reduced vegetative cell population growth during phosphate starvation
Parent terms: is a decreased vegetative cell population growth

Genes whose perturbation gives this phenotype (1):
- ypt7 (GTPase Ypt7): ypt7delta (deletion, cell growth assay) PMID:26345368
